# mRNA_TCF3_19796622

Organism: Homo sapiens
Source: Harmonizome dataset ESCAPE Omics Signatures of Genes and Proteins for Stem Cells
Set type: PubMedID
Association: gene-PubMedID associations by PubMedID of publication reporting gene signature
Measurement: association by data aggregation

Genes (2169):
A2M, AACS, AADAT, ABAT, ABCA3, ABCA4, ABCA5, ABCA7, ABCB6, ABCB9, ABCC3, ABCC8, ABCD1, ABCD2, ABCG4, ABCG5, ABHD14B, ABHD15, ABHD16A, ABHD3, ABHD4, ABHD8, ABLIM1, ABLIM2, ABLIM3,
ABRACL, ABTB2, ACADL, ACADVL, ACBD3, ACKR3, ACKR5, ACOT11, ACOX1, ACP3, ACP4, ACSL6, ACSM3, ACSS2, ACTA1, ACTA2, ACTC1, ACTG1, ACTG2, ACTN1, ADAM10, ADAM11, ADAM15, ADAM32, ADAM8,
ADAM9, ADAMTS10, ADAMTS12, ADAMTS2, ADAMTS4, ADAMTS7, ADAMTSL4, ADAMTSL5, ADCY5, ADCY6, ADCY7, ADCYAP1R1, ADD1, ADD2, ADGRA2, ADGRB3, ADGRF5, ADGRG1, ADGRG2, ADGRG6, ADGRV1, ADM, ADORA1, ADORA2A, ADRA2A,
ADRA2B, ADRB1, ADRB2, ADSS1, AEBP1, AEBP2, AFAP1, AFAP1L1, AFAP1L2, AFMID, AFP, AGBL2, AGBL3, AGER, AGGF1, AGO2, AGO4, AGPAT1, AGPAT4, AHNAK, AHNAK2, AIF1L, AIFM2, AIG1, AIRN,
AK5, AKAP5, AKR1A1, AKT1, AKT3, ALCAM, ALDH1A3, ALDH1B1, ALOXE3, ALPK1, AMFR, AMIGO2, AMIGO3, AMOT, AMOTL1, AMOTL2, AMY2A, ANAPC16, ANAPC2, ANGPT1, ANK1, ANKK1, ANKRD1, ANKRD2, ANKRD42,
ANKRD44, ANKRD50, ANKRD52, ANKS6, ANO1, ANO10, ANO5, ANO8, ANTXR1, ANTXR2, ANXA1, ANXA2, ANXA3, ANXA4, ANXA5, ANXA6, AOX1, AP1M1, AP1S1, AP3M2, APAF1, APBB1, APBB1IP, APBB2, APH1A,
APH1B, APOBEC2, APOBR, APOC2, APP, AQP5, ARAP3, ARC, AREG, ARF3, ARF4, ARF5, ARFGAP3, ARFGEF1, ARHGAP1, ARHGAP17, ARHGAP18, ARHGAP21, ARHGAP24, ARHGAP27, ARHGAP28, ARHGAP29, ARHGAP31, ARHGAP33, ARHGAP6,
ARHGEF10, ARHGEF12, ARHGEF16, ARHGEF17, ARHGEF2, ARHGEF25, ARHGEF28, ARHGEF40, ARHGEF5, ARHGEF6, ARID3A, ARL2BP, ARL8A, ARMC7, ARMCX3, ARMH1, ARPC1B, ARPC5, ARSA, ARSB, ARSI, ARSJ, ART5, ARTN, ARVCF,
ASAH2, ASB10, ASB13, ASB8, ASCL2, ATAT1, ATF3, ATF7, ATG16L2, ATOSB, ATP11A, ATP13A2, ATP1A2, ATP1B1, ATP2A1, ATP2A2, ATP2A3, ATP2B2, ATP2B4, ATP2C2, ATP6AP1, ATP6V0E2, ATP6V1G1, ATP7B, ATXN1,
ATXN10, ATXN7, AXL, B2M, B3GNT4, B3GNT8, B4GALNT1, B4GALT1, B4GALT2, B4GALT5, B9D2, BAALC, BACE1, BACE2, BACH2, BAG2, BAG3, BAHD1, BAIAP2L1, BAIAP2L2, BAIAP3, BARX1, BATF3, BAZ1A, BBX,
BCAN, BCAR1, BCL11B, BCL2L1, BCL2L11, BCL2L2, BCL6, BCL7C, BCL9L, BCOR, BDKRB2, BEND6, BEND7, BEX3, BHLHE40, BHLHE41, BHMT2, BICD2, BIN1, BMAL2, BMF, BMI1, BMP1, BMP2, BMP2K,
BMP6, BMP7, BMP8B, BMPER, BMPR2, BNC1, BNIP2, BOC, BORCS6, BRDT, BRI3, BRWD1, BSDC1, BTG1, BTG2, BTN1A1, BTRC, C11orf52, C12orf60, C15orf62, C16orf89, C16orf90, C17orf58, C1GALT1, C1QL1,
C1QL2, C1QL4, C1QTNF12, C1QTNF6, C1R, C22orf23, C2CD2L, C2CD4C, C2CD4D, C2orf81, C3AR1, C3orf18, C3orf70, C5orf15, CABLES1, CACFD1, CACNA1C, CACNA1G, CACNA1H, CACNA2D2, CACNA2D3, CACNB3, CADM1, CADM4, CADPS,
CALCRL, CALD1, CALM3, CALU, CAMK1, CAMK2A, CAMK2D, CAMK2N1, CAMK2N2, CAMSAP1, CAND2, CAP1, CAP2, CAPN2, CAPN6, CAPNS1, CARD10, CARD19, CASC3, CASKIN1, CASKIN2, CASP6, CASP7, CAST, CASTOR2,
CASZ1, CATSPERB, CAV1, CAV2, CAVIN1, CAVIN3, CBARP, CBFA2T3, CBLB, CBX4, CBX8, CCDC149, CCDC184, CCDC33, CCDC6, CCDC68, CCDC69, CCDC80, CCDC88B, CCL2, CCL20, CCL7, CCM2, CCN1, CCN2,
CCNA1, CCNG1, CCNG2, CCNJL, CCR7, CD109, CD151, CD24, CD248, CD274, CD40, CD44, CD46, CD47, CD63, CD81, CD82, CD83, CD8A, CD99L2, CDA, CDC25B, CDC42BPB, CDC42BPG, CDC42EP1,
CDC42EP2, CDCP1, CDH11, CDH2, CDH20, CDHR5, CDK14, CDK15, CDK5R1, CDKL1, CDKL3, CDKN1A, CDKN2A, CDKN2B, CDR2L, CEBPA, CEBPB, CEBPD, CELF2, CELF3, CELSR1, CEND1, CEP170, CEP170B, CEP350,
CERK, CFAP410, CFAP45, CFAP96, CFL2, CGN, CGREF1, CGRRF1, CH25H, CHDH, CHGB, CHI3L1, CHKB, CHPF, CHPF2, CHPT1, CHRDL2, CHRNA4, CHRNB1, CHST1, CHST11, CHST12, CHST13, CHST14, CHST15,
CHST2, CHST8, CHSY3, CIB2, CIC, CIMAP1B, CIMIP2B, CITED1, CITED2, CITED4, CIZ1, CLASRP, CLCN4, CLDN10, CLDN11, CLDN15, CLDN23, CLDN4, CLEC2L, CLIC1, CLIC4, CLIC6, CLIP2, CLN6, CLTC,
CLU, CMBL, CMIP, CMTM3, CMTM5, CMTM8, CMYA5, CNBD2, CNFN, CNIH3, CNN1, CNN2, CNNM4, CNPPD1, CNRIP1, CNST, CNTFR, CNTLN, CNTN1, COBLL1, COL12A1, COL13A1, COL16A1, COL1A2, COL20A1,
COL23A1, COL24A1, COL4A1, COL4A2, COL4A5, COL4A6, COL5A1, COL5A2, COL5A3, COL6A3, COL7A1, COL8A1, COL9A3, COMMD3, COMP, COMT, COPS3, COPZ2, CORO1C, CORO2A, COTL1, COX7A1, COXFA4L2, CPD, CPE,
CPEB1, CPEB2, CPEB4, CPLX2, CPM, CPNE6, CPPED1, CPT1A, CPT1B, CPT1C, CRABP2, CRACR2B, CRAT, CRB2, CREB3, CREB3L1, CREB3L2, CREB3L3, CREB3L4, CREB5, CREBZF, CREG2, CREM, CRIM1, CRIP1,
CRIP2, CRISP1, CRISPLD2, CRLF1, CRLF2, CRTAC1, CRTC1, CRTC3, CRYAB, CRYGC, CRYM, CSF1, CSF1R, CSK, CSMD2, CSNK1E, CSNK2A2, CSPG4, CSRP1, CSTB, CTBP1, CTDSP1, CTDSP2, CTDSPL, CTIF,
CTSD, CTSH, CTSL, CTTNBP2NL, CUEDC1, CUL4A, CUL7, CUL9, CUX2, CX3CL1, CXCL1, CXCL10, CXCL11, CXCL14, CXCL16, CYB5R3, CYBA, CYFIP2, CYGB, CYP1B1, CYP24A1, CYP26A1, CYS1, CYTH1, CYTH3,
DAAM1, DAAM2, DAB2, DACT1, DAG1, DAPK2, DBI, DBN1, DBNDD1, DBNDD2, DCAF10, DCAF5, DCAF7, DCBLD2, DCHS1, DCLK1, DCN, DCTN1, DCTN2, DCTN4, DCUN1D5, DDAH1, DDAH2, DDI2, DDIT3,
DDIT4, DDR1, DENND2A, DENND3, DENND5A, DES, DEXI, DHH, DHRS3, DIO3, DIP2A, DISP1, DISP2, DISP3, DKK1, DKK3, DKKL1, DLEU2, DLG4, DLG5, DLGAP4, DLK2, DLL4, DLX1, DLX2,
DLX3, DLX4, DMGDH, DMKN, DMPK, DMRT2, DMRT3, DMRTA1, DMRTA2, DNAAF9, DNAH1, DNAI7, DNAJA4, DNAJB2, DNAJB3P, DNAJB4, DNASE1L1, DNM1, DNM2, DNMT1, DNMT3A, DNPEP, DOCK10, DOCK8, DOK4,
DOK5, DOK7, DPYSL2, DRAM1, DRD4, DRP2, DSC2, DSCAM, DSG1, DSPP, DUSP1, DUSP10, DUSP14, DUSP16, DUSP18, DUSP2, DUSP22, DUSP23, DUSP3, DUSP4, DUSP5, DUSP6, DUSP8, DUSP9, DYNC1H1,
DYNC1I1, DYNLL2, DYNLT3, DYRK1B, DYSF, DZIP1L, E2F6, EBF2, EBPL, ECE1, ECEL1, EDEM1, EDN1, EEA1, EEF1A2, EEIG2, EEPD1, EFCAB5, EFEMP2, EFHD2, EFNA1, EFNA2, EFNA5, EFNB1, EFR3B,
EGFR, EGLN1, EGR2, EGR4, EHBP1, EHBP1L1, EHD4, EIF4E3, EIF4G3, EIF4H, ELAVL1, ELF2, ELF5, ELFN1, ELK3, ELOVL1, ELOVL7, ELP4, EMILIN1, EMP2, EMP3, EMX1, EMX2, ENDOD1, ENDOU,
ENDOV, ENHO, ENO2, ENO3, ENPP4, ENPP5, ENTPD2, ENTPD3, ENTPD7, ENTREP3, EPB41, EPB41L1, EPB41L3, EPHA7, EPHB1, EPHB2, EPHB3, EPHB4, EPHX3, EPPK1, EPS15, EPS8L2, ERBB2, ERBB3, ERBIN,
ERC1, ERC2, ERG, ERRFI1, ESD, ESPN, ESRRA, ESRRG, ESX1, ETFDH, ETHE1, ETS1, ETS2, EVA1B, EVA1C, EVL, EXOC3L4, EXPH5, EXT2, EYA2, EYA4, F2R, FABP3, FABP4, FABP7,
FADS1, FADS2, FADS3, FADS6, FAF2, FAM107B, FAM114A1, FAM131A, FAM131C, FAM13A, FAM151B, FAM171A1, FAM20B, FAM216A, FAM219A, FAM53C, FAM89A, FAP, FAR2, FARP1, FARP2, FAS, FAT1, FBF1, FBN2,
FBRSL1, FBXL12, FBXL16, FBXL2, FBXL20, FBXL21P, FBXL7, FBXL8, FBXO10, FBXO11, FBXO2, FBXO25, FBXO27, FBXO4, FBXO44, FBXW8, FCMR, FDXR, FES, FEZ2, FGD3, FGD6, FGF14, FGF22, FGFBP3,
FGFR1, FGFR4, FGFRL1, FHDC1, FHIP1A, FHL2, FHOD1, FICD, FILIP1L, FKBP10, FKBP14, FLII, FLJ22184, FLNA, FLNB, FLNC, FLOT1, FLOT2, FLRT1, FLRT2, FLRT3, FLT1, FLVCR2, FMNL3, FNBP1,
FNDC3B, FNDC5, FOS, FOSL1, FOSL2, FOXA2, FOXA3, FOXC1, FOXC2, FOXD1, FOXD4, FOXF2, FOXG1, FOXJ1, FOXJ2, FOXL2, FRAS1, FRAT1, FREY1, FRK, FRMD6, FRMD8, FRMPD1, FST, FSTL1,
FSTL3, FTH1, FURIN, FUT4, FUT8, FXYD7, FYN, FYTTD1, FZD1, FZD2, G6PC3, GAA, GABARAP, GABARAPL1, GABRD, GABRG1, GADD45B, GADD45G, GAL3ST4, GALNS, GALNT10, GALNT14, GALNT16, GALNT18, GALNT2,
GAMT, GAS2L1, GAS7, GATA2, GATA3, GATA4, GATA5, GATA6, GBP6, GCGR, GCH1, GCHFR, GCKR, GCLC, GDAP1, GDF11, GDI1, GDPD2, GDPD5, GFPT1, GGT7, GGTA1P, GIPC1, GIPC2, GJA3,
GJA4, GJC3, GLI3, GLIPR1, GLIPR2, GLIS1, GLIS2, GLIS3, GLRB, GM2A, GMFG, GMIP, GMNN, GMPR, GNA11, GNA12, GNAO1, GNAQ, GNAS, GNB2, GNB4, GNG11, GNG12, GNG13, GNG8,
GNRH1, GNS, GOLGA8A, GPAT3, GPC1, GPC2, GPC3, GPM6A, GPR137B, GPR146, GPR153, GPR156, GPR162, GPR171, GPR173, GPR20, GPR21, GPR27, GPRC5A, GPRC5C, GPRIN1, GPRIN2, GPSM1, GPSM3, GPX3,
GRAMD1A, GRAMD4, GREB1, GREM2, GRID2IP, GRIK5, GRIN2C, GRIN3A, GRINA, GRIP1, GRK3, GRN, GSAP, GSE1, GSK3B, GSKIP, GSN, GSTM1, GSTM2, GSTM5, GSTO1, GTPBP2, GUCY1A1, GUCY1B1, GXYLT1,
GXYLT2, GYG1, GYPC, GYS1, GZMM, H6PD, HACD1, HACD4, HAGHL, HAND1, HAND2, HAPLN3, HBEGF, HCFC1R1, HCFC2, HDAC11, HDAC6, HDAC7, HEATR6, HEBP2, HEG1, HELZ, HERPUD1, HES1, HES5,
HES6, HESX1, HEY1, HEY2, HGSNAT, HHAT, HHIPL1, HIC1, HID1, HIP1, HIP1R, HIPK2, HIPK3, HIVEP1, HIVEP2, HIVEP3, HK1, HKDC1, HLA-A, HLA-DQB1, HLX, HMCN1, HMGA2, HMGB3, HMGCR,
HMGN3, HMOX1, HMX1, HMX2, HMX3, HOGA1, HOOK3, HOXA1, HOXA4, HOXA5, HOXA7, HOXB4, HOXB8, HOXC11, HOXC12, HOXC13, HOXC6, HOXC8, HOXC9, HOXD8, HP1BP3, HPCAL1, HPGD, HPX, HRC,
HRCT1, HS3ST1, HS3ST3A1, HS3ST3B1, HS3ST6, HS6ST1, HSBP1, HSD11B1, HSD11B2, HSD17B3, HSD17B7, HSDL1, HSPA12A, HSPA12B, HSPA1A, HSPA1B, HSPA2, HSPA4L, HSPA5, HSPB2, HSPB8, HTR1D, HTR3A, HTR5BP, HTRA1,
HTRA3, HTRA4, HYAL1, HYAL2, HYAL3, HYCC1, HYI, HYOU1, ICAM2, ID1, ID2, ID3, ID4, IDH2, IDO1, IDUA, IER3, IER5, IER5L, IFFO1, IFFO2, IFI27L1, IFI30, IFIH1, IFNAR2,
IFNGR1, IFT122, IFT25, IFT43, IGF1, IGF1R, IGF2-AS, IGF2BP3, IGF2R, IGFBP4, IGFBP5, IGFBP6, IGSF1, IGSF3, IKZF2, IL10RA, IL10RB, IL11, IL12RB1, IL15RA, IL17F, IL17RB, IL17RC, IL18, IL1R1,
IL1RAP, IL20RA, IL2RB, IL34, IL3RA, IL4R, ILDR2, ILK, INAFM1, INF2, INHA, INHBA, INKA1, INKA2, INPP4A, INPP5A, INPP5J, INPPL1, INSL6, INSYN1, IPO9, IQSEC1, IRAG1, IRAK2, IRF2,
IRF2BP2, IRF5, IRGM, IRS2, IRX2, IRX3, IRX4, ISL1, ISL2, ISM1, ITGA11, ITGA2B, ITGA3, ITGA7, ITGAV, ITGB1, ITGB1BP2, ITGB3, ITGB6, ITGB8, ITIH5, ITM2C, ITPR2, ITPR3, ITPRIPL2,
IZUMO4, JAK1, JAK2, JAM3, JAZF1, JCAD, JCHAIN, JDP2, JPH2, JUN, JUNB, JUND, KANK1, KANK4, KANSL3, KATNAL2, KAZALD1, KAZN, KCNA1, KCNA6, KCNAB3, KCNC1, KCNC2, KCNC4, KCNE3,
KCNE5, KCNG3, KCNH1, KCNH2, KCNH3, KCNIP3, KCNJ10, KCNJ14, KCNJ4, KCNK6, KCNMB1, KCNMB4, KCNN1, KCNQ1, KCNQ4, KCNT1, KCP, KCTD12, KCTD17, KCTD19, KCTD7, KCTD9, KDELR1, KDELR2, KDELR3,
KDM4D, KDM6B, KDR, KEAP1, KHNYN, KIAA0040, KIAA0319L, KIAA0513, KIAA0930, KIAA1549L, KIAA1614, KIDINS220, KIF13A, KIF1A, KIF1B, KIF1C, KIF26B, KIF3C, KIF5C, KIRREL1, KISS1R, KLF6, KLF7, KLHDC1, KLHDC2,
KLHDC7A, KLHDC8B, KLHL18, KLHL26, KLHL29, KLHL3, KLHL40, KLHL42, KLHL5, KLK3, KMT2E, KRT18, KRT19, KRT20, KRT7, KRT8, KYNU, LAG3, LAMA4, LAMC2, LAMP1, LANCL3, LARP6, LATS2, LBP,
LCLAT1, LCN2, LCOR, LCP1, LDLRAD4, LDLRAP1, LEMD1, LEMD2, LENG1, LENG9, LETM2, LETMD1, LFNG, LGALS1, LGALS2, LGALS7, LGALS8, LGI2, LGI3, LGMN, LGR5, LHFPL1, LHX1, LHX2, LHX5,
LHX9, LIF, LIMD2, LIMK2, LIMS2, LINGO1, LIPG, LITAF, LIX1L, LMAN1L, LMAN2L, LMCD1, LMF1, LMNA, LMO1, LMO2, LMO7, LMOD3, LMTK1, LOC102723899, LOC102723903, LOC728392, LOX, LOXL2, LOXL3,
LOXL4, LPAR2, LPAR3, LPGAT1, LPIN1, LPIN2, LPP, LRCH3, LRFN2, LRP1, LRP10, LRP12, LRP3, LRP5, LRP8, LRRC20, LRRC24, LRRC3, LRRC4, LRRC4B, LRRC75B, LRRC8A, LRRC8C, LRRC8E, LRRFIP1,
LRRK1, LRRN1, LRRN3, LRRN4CL, LSMEM1, LSP1, LSR, LTA, LTBP1, LTBR, LTC4S, LXN, LY96, LYN, LYPD1, LZTS2, MAB21L1, MACROH2A2, MAF, MAFB, MAFF, MAFK, MAGED1, MAGED2, MAGEE1,
MAGI3, MAGT1, MALAT1, MAMDC2, MAML3, MAN1A1, MAN1C1, MANSC1, MAP1A, MAP1B, MAP1LC3A, MAP3K11, MAP3K5, MAP3K6, MAP3K8, MAP4K4, MAP4K5, MAP7D1, MAPK10, MAPK11, MAPK12, MAPK8IP2, MAPKAPK2, MAPRE3, MARCKS,
MARCKSL1, MARVELD2, MASP1, MAST4, MATN2, MATN4, MBD2, MBD5, MBD6, MBNL2, MBNL3, MBP, MCAM, MCOLN2, MCOLN3, MCUB, MDGA1, MDM2, ME1, MECP2, MED12, MEF2A, MEF2C, MEF2D, MEGF10,
MEGF6, MEGF8, MEGF9, MEIG1, MEIS1, MEIS3, MELTF, MESD, MEX3B, MFAP2, MFGE8, MFHAS1, MFRP, MFSD12, MFSD6, MGAT1, MGAT3, MGAT4B, MGP, MGRN1, MICAL2, MICALL1, MICALL2, MICU2, MID2,
MIDN, MIMS2, MINDY2, MISP, MKNK2, MKRN2OS, MLKL, MLLT11, MLYCD, MMD, MMP14, MMP15, MMP23B, MMP9, MNX1, MOB3A, MOCOS, MORC4, MORN5, MOSPD1, MOXD1, MPC2, MPDZ, MPP4, MPPED1,
MPRIP, MPZL1, MROH1, MRTFA, MSH5, MSL1, MSL3, MSN, MSRB3, MST1R, MSX1, MSX2, MTARC1, MTCH1, MTHFSD, MTMR4, MTPN, MTVR2, MUC16, MUSTN1, MVB12B, MVP, MX2, MXD1, MXD4,
MYBPC3, MYCBP2, MYCBPAP, MYD88, MYH7, MYH9, MYL12B, MYL3, MYL9, MYLIP, MYO18A, MYO18B, MYO1C, MYO1D, MYO1E, MYO1H, MYOCD, MYOM1, MYOM2, MYORG, N4BP2L1, NAA80, NAAA, NAALAD2, NACC2,
NAGA, NAGK, NAGLU, NAGS, NALF1, NAP1L5, NAT14, NAV1, NBL1, NCAM1, NCAPD2, NCK2, NCKAP5L, NCMAP, NCOA6, NCOR2, NCS1, NDEL1, NDFIP1, NDFIP2, NDN, NDRG1, NDRG4, NDST2, NEAT1,
NEBL, NEDD9, NEK6, NEK8, NENF, NEO1, NES, NEURL1, NEURL1B, NEUROG2, NEXN, NF1, NFAT5, NFATC1, NFIC, NFIL3, NFIX, NFKB2, NFXL1, NGEF, NIBAN1, NID1, NIM1K, NIPAL1, NIPAL4,
NISCH, NKX1-1, NKX2-3, NKX2-5, NLGN2, NLRX1, NMB, NME2, NMNAT3, NMRK2, NNMT, NOCT, NOD2, NOG, NOL3, NOL4, NOL4L, NOS1AP, NOTCH1, NOTCH3, NOTCH4, NOVA2, NOX4, NPAS1, NPAS4,
NPDC1, NPHP4, NPPA, NPPB, NPR2, NPTN, NPTX1, NQO1, NR1H3, NR2F1, NR4A1, NR4A2, NR5A1, NRARP, NRBP2, NRG1, NRIP1, NRIP3, NRK, NRXN2, NSG1, NSMF, NT5M, NTF4, NTNG1,
NTS, NUAK1, NUAK2, NUCB1, NUDT18, NUMBL, NUP62CL, NUTF2, NXPE3, NXPE4, OAF, OAT, OBSCN, OBSL1, OCSTAMP, OGFR, OLFM1, OLFML2B, OLIG1, ONECUT2, OPLAH, OPN3, OPRL1, OR13G1, OR1N2,
OR4C13, OR6P1, ORMDL3, OSBPL3, OSBPL5, OSBPL8, OSGIN1, OSMR, OTOP2, OTUD7B, OTX1, P2RX4, P3H3, P4HA2, P4HA3, P4HB, PACSIN1, PACSIN2, PADI1, PADI2, PAK1IP1, PALLD, PALM, PALM2AKAP2, PAPPA,
PAPSS2, PAQR4, PAQR5, PARD6B, PARM1, PARP3, PARP4, PARVA, PATJ, PAWR, PAX3, PBX1, PBX2, PBX4, PBXIP1, PCBD1, PCBP4, PCDH1, PCDH12, PCDH18, PCDH19, PCDH20, PCDH7, PCDHA6, PCDHAC2,
PCDHB11, PCDHB12, PCDHB15, PCDHGB2, PCDHGB4, PCDHGC5, PCGF5, PCLO, PCOLCE, PCP4L1, PCYOX1, PCYOX1L, PDCD6IP, PDE10A, PDE4A, PDE4DIP, PDE5A, PDE9A, PDGFB, PDGFRB, PDHX, PDIA5, PDLIM2, PDLIM3, PDLIM7,
PDRG1, PDZK1, PDZRN3, PEA15, PEG10, PER2, PER3, PERP, PFKFB3, PFKFB4, PGAP3, PGBD5, PGPEP1, PHACTR1, PHACTR4, PHC2, PHETA1, PHF1, PHF13, PHF19, PHLDA1, PHLDA3, PHLDB1, PHLDB2, PHLPP1,
PHYHD1, PHYKPL, PI16, PIGP, PIK3C2A, PIK3R1, PIK3R3, PIK3R6, PIMREG, PINK1, PIP4K2C, PIP5KL1, PITPNA, PITPNM1, PITX1, PITX2, PJA2, PKD1, PKD2L2, PKDCC, PKIB, PKNOX2, PLA2G12B, PLA2G4A, PLA2R1,
PLAC1, PLAU, PLAUR, PLCD3, PLCL2, PLD1, PLD2, PLEC, PLEKHA2, PLEKHA6, PLEKHG1, PLEKHG2, PLEKHG3, PLEKHH3, PLEKHM2, PLEKHO1, PLET1, PLK2, PLOD1, PLOD3, PLPP5, PLPP6, PLSCR3, PLXNA2, PLXNB2,
PLXND1, PMEPA1, PMP22, PMVK, PNMA8B, PNPLA2, PNRC1, PODN, PODXL2, POGK, POLD4, POLN, POPDC1, POU3F1, POU6F1, PPARA, PPARG, PPBP, PPFIBP1, PPM1L, PPP1R12B, PPP1R13B, PPP1R13L, PPP1R14A, PPP1R15A,
PPP1R16B, PPP1R18, PPP1R26, PPP1R36, PPP1R3B, PPP1R3D, PPP2R2B, PPP2R2C, PPP2R5B, PPP3CA, PPP3CC, PRDM11, PRDM16, PRDM6, PRDM8, PREB, PRG4, PRICKLE1, PRICKLE2, PRKAB1, PRKAB2, PRKACA, PRKAG1, PRKAR1A, PRKAR1B,
PRKCD, PRKCE, PRKD1, PRKD2, PRKG1, PRKX, PRMT2, PRND, PRNP, PROB1, PROCR, PROK1, PROSER2, PROX1, PROX2, PROZ, PRPH, PRR13, PRR15, PRRG3, PRRX2, PRSS12, PRSS23, PRSS8, PRTG,
PRTN3, PSAP, PSCA, PSD, PSD3, PSEN2, PSMA1, PSMB11, PSME1, PSME2, PTCHD1, PTGER3, PTGES, PTGES3L, PTGIR, PTGS2, PTH1R, PTK2, PTPDC1, PTPN1, PTPN12, PTPN13, PTPN14, PTPN21, PTPN9,
PTPRA, PTPRB, PTPRE, PTPRM, PTPRN, PTPRS, PTPRT, PTS, PTX3, PWWP3B, PXDC1, PXDN, PXN, PXYLP1, PYGB, PYGL, PYGO2, PYROXD2, PYY, QKI, QPCT, QPRT, QRFPR, QSOX1, RAB11FIP3,
RAB11FIP5, RAB36, RAB37, RAB3IL1, RAB6B, RAB9B, RABAC1, RAC1, RAD51AP2, RAI1, RALB, RALGDS, RAMP1, RAP1GAP2, RAP2B, RAPGEF2, RAPGEF3, RARB, RASA3, RASD1, RASGEF1B, RASL10A, RASL11A, RASL11B, RASSF1,
RASSF8, RBM20, RBM22, RBM38, RBM46, RBMS1, RBP4, RCAN1, RCAN2, RCBTB2, RCOR1, RCSD1, RDH10, RDH13, RECK, REEP1, REEP2, REEP3, REEP5, RELA, RELB, RELL1, RELT, REM2, REP15,
RESP18, RETREG1, RFLNA, RFLNB, RFX8, RGCC, RGMB, RGP1, RGS16, RGS3, RGS5, RGS8, RHBDF2, RHBDL3, RHOB, RHOBTB1, RHOC, RHOD, RHOG, RHOJ, RHOQ, RHOU, RILP, RIN1, RIN3,
RIPOR1, RNASEL, RND1, RND2, RNF103, RNF11, RNF114, RNF122, RNF128, RNF14, RNF144B, RNF166, RNF169, RNF182, RNF19B, RNF207, RNF215, RNF24, RNPEPL1, ROCK2, ROM1, ROPN1L, RPE65, RPRML, RPS27A,
RRAD, RRBP1, RSPH10B2, RSPH3, RSPH9, RSPO1, RTL5, RTN2, RTN4RL1, RUBCN, RUNX1, RUNX2, RUNX3, RUSC2, RXRA, S100A1, S100A10, S100A11, S100A13, S100A3, S100A4, S100A5, S100A6, S100B, S100G,
S1PR2, S1PR5, SAA2, SACK1G, SAG, SAMD14, SAMD4A, SAMD5, SARAF, SATB2, SBNO2, SBSN, SCAP, SCARA3, SCARB1, SCCPDH, SCEL, SCG5, SCML4, SCN1B, SCN2A, SCN4B, SCNN1A, SCRN3, SCT,
SCUBE1, SCUBE3, SCX, SDC2, SDC3, SDC4, SDCBP, SEC24B, SEL1L3, SELENOK, SELENOM, SELENON, SEMA3B, SEMA3E, SEMA3F, SEMA4C, SEMA6B, SEMA7A, SENP7, SERF1A, SERINC1, SERINC2, SERINC3, SERP2, SERPINB1,
SERPINB9, SERPINE1, SERPINF1, SERPING1, SERPINH1, SERTAD1, SHISAL1, SHTN1, SLC49A3, SPACA9, TAFA3, TAMALIN, TCIM, TENT5B, TLCD3A, TLNRD1, TMT1B, VSIR, WHRN

Study: PMID:19796622
